Drugs and their targets in the Therapeutic Target Database (DSigDB)
Organism: Homo sapiens

CHEMBL364804: inhibitor of PTGS2; drug s of PTGS2
tolmetin: inhibitor of PTGS2; drug s of PTGS2
CHEMBL539663: inhibitor of PTGS2
51982-36-6: inhibitor of PTGS2
SC-58125: inhibitor of PTGS2
nabumetone: inhibitor of PTGS2; drug s of PTGS2
CHEMBL602951: inhibitor of PTGS2
dup-697: inhibitor of PTGS2
etodolac: inhibitor of PTGS2; drug s of PTGS2
SureCN5770288: inhibitor of PTGS2; drug s of PTGS2
tenoxicam: inhibitor of PTGS2; drug s of PTGS2
carprofen: inhibitor of PTGS2; drug s of PTGS2
3,4-Dihydroxyxanthone: inhibitor of PTGS2
tiaprofenic acid: inhibitor of PTGS2; drug s of PTGS2
SC-57666: inhibitor of PTGS2
NAPROXEN: inhibitor of PTGS2; drug s of PTGS2
Lumiracoxib: inhibitor of PTGS2; drug s of PTGS2
Tilmacoxib: inhibitor of PTGS2
SB 239063: inhibitor of PTGS2
celecoxib: inhibitor of PTGS2; drug s of PTGS2
RWJ 67657: inhibitor of PTGS2
ns-398: inhibitor of PTGS2
Forteo: drug s of PTH1R
Sodium orthovanadate: inhibitor of PTP4A3
POV: inhibitor of PTPDC1
1,1'-Azobis(N,N-dimethylformamide: inhibitor of PTPDC1
evans blue: inhibitor of PTPN1
abyssinin I: inhibitor of PTPN1
abyssinoflavanone VII: inhibitor of PTPN1
CHEMBL24141: inhibitor of PTPN1
Albafuran A: inhibitor of PTPN1
SP7343-SP7964: inhibitor of PTPN1
CHEMBL377760: inhibitor of PTPN1
NSC648146: inhibitor of PTPN1
COMPOUND 19: inhibitor of PTPN1
CHEMBL470454: inhibitor of PTPN1
rotungenic acid: inhibitor of PTPN1
oxalylaminobenzoic acid: inhibitor of PTPN1
1,2,3,4,6-pentakis-o-(3,4,5-trihydroxybenzoyl)-d-glucopyranose: inhibitor of PTPN1
Erysubin E: inhibitor of PTPN1
